# Oguchi disease-1

Organism: Caenorhabditis elegans
Source: Alliance of Genome Resources disease annotations
Evidence codes: IEA electronic annotation

A congenital stationary night blindness characterized by congenital static night blindness, a golden or gray-white discoloration of the fundus that disappears in the dark-adapted state and typically normal function of all other visual functions that has material basis in homozygous or compound heterozygous mutation in the SAG gene on chromosome 2q37.

Associated genes (1):
- arr-1 (Beta-arrestin arr-1): implicated via orthology, IEA based on SAG (Hsa)

Identifier: DOID:0110712
Synonyms: congenital stationary night blindness Oguchi type 1; CSNBO1
Parent terms: is a congenital stationary night blindness; is a autosomal recessive disease
